Organism: Danio rerio
Source: FishEnrichr library Anatomy GeneRIF Predicted zscore
Set type: genes predicted for the term from their co-expression with genes already linked to it

Genes (33):
ahi1, aldh1a2, amh, bbs1, cc2d2a, cdkl1, cftr, cyp11a1.2, dzip1l, fdx1b, foxj1a, gper1, grk5, gsdf, her11, hmmr, ift172, ift38, ift57, ift88, irx7, kcnn1b, lhx5, map9, mustn1a,
mxtx2, ncln, nos2b, oc90, pax2a, slc2a10, spra, tmem67

Set: olfactory epithelial support cell
